# rno-miR-3542

Organism: Rattus norvegicus
Source: miRDB v6.0
Method: targets predicted by MirTarget, scored from 50 to 100; a score above 80 is most likely real

Predicted targets, score 80 to 90 (14):
Alg10, Cggbp1, Hic2, Homer1, Lnx2, Mcm4, Mrps2, Neurod4, Nucleolin, Plekhf1, Rad52, Slc35a1, Sntg2, Tcf21

Predicted targets, score 90 to 100 (2):
Zmat2, Fyco1
